Organism: Homo sapiens
Source: DisGeNET, all sources
Class: Neoplastic Process

Score below 0.1, mostly text-mined (42):
RUNX1, TP53, BCR, NUP98, PTPN11, KAT6A, PARP1, BRCA1, BRCA2, CD38, CDKN2A, CDKN2B, CREBBP, CSF2, EIF4E, ENPEP, FANCB, GATA2, KMT2A, MYH11, PAFAH1B1, RAD51, OPN1LW, RPL22, YWHAE,
MOGS, PPM1D, HDAC9, MRPL28, SUB1, SF3B1, KAT6B, NXT1, TET2, NSD3, ASXL2, PAG1, PCBP4, DERL1, ASXL1, H3P9, H3P10

Disease: Therapy-related myelodysplastic syndrome
UMLS: C1292780
